positive regulation of mitotic nuclear division
Mus musculus, miEAA, miRPathDB GO Biological process mature

microRNAs (2):
mmu-miR-142a-5p, mmu-miR-186-5p
